Organism: Drosophila melanogaster
Source: FlyEnrichr library GO Biological Process 2018
Set type: genes annotated to a Gene Ontology biological process

Genes (45):
- Rrp42 (Rrp42)
- twin (twin)
- cu (curled)
- Upf1 (Upf1 RNA helicase)
- nompA (no mechanoreceptor potential A)
- CG32533 (uncharacterized protein)
- Polr2D (RNA polymerase II subunit D)
- smg (smaug)
- Rrp45 (Rrp45)
- Rrp46 (Rrp46)
- Upf2 (Upf2)
- Not1 (Not1)
- Cbp80 (cap binding protein 80)
- sqd (squid)
- CG8777 (uncharacterized protein)
- PAN3 (Poly(A) specific ribonuclease subunit PAN3)
- CG7907 (uncharacterized protein)
- Pop2 (Pop2)
- tsu (tsunagi)
- Pym (Partner of Y14 and Mago)
- Patr-1 (Protein associated with topo II related - 1)
- LSm1 (Like Sm 1)
- Pabp2 (Pabp2)
- CG3857 (uncharacterized protein)
- DCP2 (Decapping protein 2)
- Upf3 (Upf3)
- Dcps (Decapping enzyme, scavenger)
- Ski6 (Ski6)
- DCP1 (Decapping protein 1)
- Smg5 (Smg5 nonsense mediated mRNA decay factor)
- Trf4-2 (Topoisomerase related function 4-2)
- Polr2G (RNA polymerase II subunit G)
- nonC (no-on-and-no-off transient C)
- pix (pixie)
- CG6729 (uncharacterized protein)
- Mtr3 (Mtr3)
- armi (armitage)
- Smg6 (Smg6)
- RpLP0-like (Ribosomal protein LP0-like)
- pcm (pacman)
- Trf4-1 (Topoisomerase related function 4-1)
- pum (pumilio)
- pelo (pelota)
- Not3 (CCR4-NOT transcription complex subunit 3)
- PAN2 (Poly(A)-binding protein-dependent poly(A) ribonuclease 2)

Gene list: nuclear-transcribed mRNA catabolic process (GO:0000956)
